# DUSP8

Organism: Homo sapiens
Source: Harmonizome dataset Pathway Commons Protein-Protein Interactions
Set type: interacting protein
Association: protein-protein associations from low-throughput or high-throughput protein-protein interaction data
Measurement: association by data aggregation

dual specificity phosphatase 8. The protein encoded by this gene is a member of the dual specificity protein phosphatase subfamily. These phosphatases inactivate their target kinases by dephosphorylating both the phosphoserine/threonine and phosphotyrosine residues. They negatively regulate members of the mitogen-activated protein (MAP) kinase superfamily (MAPK/ERK, SAPK/JNK, p38), which is associated with cellular proliferation and differentiation. Different members of the family of dual specificity phosphatases show distinct substrate specificities for various MAP kinases, different tissue distribution and subcellular localization, and different modes of inducibility of their expression by extracellular stimuli. This gene product inactivates SAPK/JNK and p38, is expressed predominantly in the adult brain, heart, and skeletal muscle, is localized in the cytoplasm, and is induced by nerve growth factor and insulin. An intronless pseudogene for DUSP8 is present on chromosome 10q11.2. [provided by RefSeq, Jul 2008] (NCBI Entrez Gene Database, 1850)

Genes (9):
MAPK14 LAMA1 MAPK11 FTH1 MAPK10 SPTAN1 MAPK9 CDC25A MAPK8

Link: http://www.ncbi.nlm.nih.gov/gene/1850
